Gene list: TG(20:2n6/18:0/20:4(5Z,8Z,11Z,14Z))
Species: Homo sapiens
Database: Harmonizome dataset HMDB Metabolites of Enzymes
Link: http://www.hmdb.ca/metabolites/HMDB53305
Set type: metabolite
Association: protein-metabolite associations by manual literature curation
Measurement: association by literature curation

Genes (34):
LIPG, APOA4, APOB, P4HB, MOGAT1, SLC27A1, CES1, PNPLA4, CD36, CPT2, MOGAT3, APOC3, CPT1B, LIPE, CETP, APOE, PLB1, MTTP, LIPF, APOA1, LIPC, DGAT1, MOGAT2, LPL, DGAT2,
PNLIPRP2, CEL, PNLIP, PNPLA3, CPT1A, MGLL, APOA5, PNLIPRP1, LIPA
